histone acetyltransferase binding
Danio rerio, Gene Ontology annotations

Binding to an histone acetyltransferase.

Identifier: GO:0035035
Synonyms: histone acetylase binding
Parent terms: is a enzyme binding
Aspect: molecular function
Evidence codes: IBA biological aspect of ancestor

Genes annotated directly (2):
- kansl1b (KAT8 regulatory NSL complex subunit 1b): enables, IBA
- kansl1a (KAT8 regulatory NSL complex subunit 1a): enables, IBA
